Organism: Homo sapiens
Source: Harmonizome dataset PFOCR Pathway Figure Associations 2023
Set type: pathway

Genes (13):
NTRK3, UBE2L3, TRAF6, PIK3R1, MAPK7, NTRK2, CYLD, MAPK6, AKT1, BCL2, NTRK1, NTF3, MAPK3

Set: PMC3175103__F4
Dysregulated TRK Signalling is a Therapeutic Target in CYLD Defective Tumours (Pathway Figure Optical Character Recognition, )
Study: PMC3175103
Link: https://pfocr.wikipathways.org/figures/PMC3175103__F4.html
